# negative regulation of DNA damage response, signal transduction by p53 class mediator

Organism: Canis lupus familiaris
Source: Gene Ontology annotations
Aspect: biological process
Evidence codes: IEA electronic annotation

Any process that stops, prevents, or reduces the frequency, rate or extent of the cascade of processes induced by the cell cycle regulator phosphoprotein p53, or an equivalent protein, in response to the detection of DNA damage.

Genes annotated directly: involved in, IEA (8):
CD74, KDM1A, MARCHF7, MIF, PSMD10, SNAI1, SNAI2, TWIST1

Identifier: GO:0043518
Synonyms: down regulation of DNA damage response, signal transduction by p53 class mediator; down-regulation of DNA damage response, signal transduction by p53 class mediator; downregulation of DNA damage response, signal transduction by p53 class mediator; negative regulation of p53 induced by DNA damage response
Parent terms: is a regulation of DNA damage response, signal transduction by p53 class mediator; is a negative regulation of signal transduction by p53 class mediator
Regulates: negatively regulates DNA damage response, signal transduction by p53 class mediator
